15671244-Table1
Homo sapiens, Harmonizome dataset GeneSigDB Published Gene Signatures

Study: PMID:15671244
Link: http://genesigdb.org/genesigdb/signaturedetail.jsp?signatureId=15671244-Table1
Set type: PubMedID
Association: gene-PubMedID associations by PubMedID of publication reporting gene signature
Measurement: association by data aggregation

Genes (41):
- ECE1 (endothelin converting enzyme 1)
- EPHX1 (epoxide hydrolase 1)
- GAS1 (growth arrest specific 1)
- SEMA3C (semaphorin 3C)
- ADGRA2 (adhesion G protein-coupled receptor A2)
- GALNT3 (polypeptide N-acetylgalactosaminyltransferase 3)
- JUP (junction plakoglobin)
- VLDLR (very low density lipoprotein receptor)
- SLCO2A1 (solute carrier organic anion transporter family member 2A1)
- NAALAD2 (N-acetylated alpha-linked acidic dipeptidase 2)
- GJB3 (gap junction protein beta 3)
- TPD52L1 (TPD52 like 1)
- PTPRF (protein tyrosine phosphatase receptor type F)
- CDON (cell adhesion associated, oncogene regulated)
- ACLY (ATP citrate lyase)
- SERPINE2 (serpin family E member 2)
- PLXNB1 (plexin B1)
- S100A9 (S100 calcium binding protein A9)
- SPINT1 (serine peptidase inhibitor, Kunitz type 1)
- KRT18 (keratin 18)
- KLF4 (KLF transcription factor 4)
- DHX40 (DEAH-box helicase 40)
- SPINT2 (serine peptidase inhibitor, Kunitz type 2)
- PPIC (peptidylprolyl isomerase C)
- CARD10 (caspase recruitment domain family member 10)
- MGP (matrix Gla protein)
- HSPB1 (heat shock protein family B (small) member 1)
- F11R (F11 receptor)
- AMOTL1 (angiomotin like 1)
- ZNF704 (zinc finger protein 704)
- ZNF503 (zinc finger protein 503)
- ANTXR1 (ANTXR cell adhesion molecule 1)
- NPNT (nephronectin)
- CDC42EP1 (CDC42 effector protein 1)
- TGM2 (transglutaminase 2)
- PTK7 (protein tyrosine kinase 7 (inactive))
- LXN (latexin)
- TGFB2 (transforming growth factor beta 2)
- TNFRSF19 (TNF receptor superfamily member 19)
- ATP1B1 (ATPase Na+/K+ transporting subunit beta 1)
- MTMR2 (myotubularin related protein 2)
